Organism: Candida parapsilosis CDC317
Source: Gene Ontology annotations
Aspect: molecular function
Evidence codes: IEA electronic annotation

Genes annotated directly (1):
- CDC21 (thymidylate synthase): enables, IEA

Further genes annotated to more specific terms (50):
- ADAEC (Adaecp)
- ARG3 (ornithine carbamoyltransferase)
- BUD23 (18S rRNA (guanine1575-N7)-methyltransferase)
- COQ3 (hexaprenyldihydroxybenzoate methyltransferase)
- COQ5 (2-hexaprenyl-6-methoxy-1,4-benzoquinone methyltransferase)
- CPAR2_102670 (S-adenosylmethionine-dependent methyltransferase)
- CPAR2_105030 (RNA methyltransferase)
- CPAR2_105240 (tRNA (uracil) methyltransferase)
- CPAR2_105680 (uncharacterized protein)
- CPAR2_107570 (uncharacterized protein)
- CPAR2_109810 (tRNA methyltransferase)
- CPAR2_200570 (21S rRNA (uridine2791-2'-O) methyltransferase)
- CPAR2_200750 (uncharacterized protein)
- CPAR2_202170 (rRNA (cytosine-C5-)-methyltransferase)
- CPAR2_202190 (S-adenosylmethionine-dependent methyltransferase)
- CPAR2_205180 (tRNA (cytosine-5-)-methyltransferase)
- CPAR2_206190 (leucine carboxy methyltransferase)
- CPAR2_207380 (uncharacterized protein)
- CPAR2_209610 (uncharacterized protein)
- CPAR2_211660 (protein-arginine N-methyltransferase)
- CPAR2_301490 (N-terminal protein methyltransferase)
- CPAR2_301660 (uncharacterized protein)
- CPAR2_302850 (uncharacterized protein)
- CPAR2_401950 (protein-lysine N-methyltransferase)
- CPAR2_403810 (tRNA (guanosine(18)-2'-O)-methyltransferase)
- CPAR2_405370 (tRNA (guanine-N2-)-methyltransferase)
- CPAR2_407650 (tRNA (guanine(9)-N(1))-methyltransferase)
- CPAR2_601320 (uncharacterized protein)
- CPAR2_603750 (uncharacterized protein)
- CPAR2_703530 (uncharacterized protein)
- CPAR2_800710 (rRNA (cytosine-C5-)-methyltransferase)
- CPAR2_801910 (uncharacterized protein)
- CPAR2_802480 (tRNA:m4X modification enzyme)
- CPAR2_807780 (tRNA methyltransferase)
- DIM1 (putative dimethyladenosine transferase)
- ERG6 (sterol 24-C-methyltransferase)
- GCV1 (glycine decarboxylase subunit T)
- HMT1 (protein-arginine omega-N methyltransferase)
- MET1 (uroporphyrinogen-III C-methyltransferase)
- NOP1 (rRNA methyltransferase)
- OPI3 (bifunctional phosphatidyl-N-methylethanolamine N-methyltransferase/phosphatidyl-N-dimethylethanolamine N-methyltransferase)
- RMT2 (protein-arginine N5-methyltransferase)
- RRP8 (25S rRNA (adenine645-N1)-methyltransferase)
- RSM22 (mitochondrial 37S ribosomal protein RSM22)
- SET2 (histone methyltransferase)
- SPB1 (27S pre-rRNA (guanosine2922-2'-O)-methyltransferase)
- TRM1 (tRNA (guanine26-N2)-dimethyltransferase)
- TRM2 (Trm2p)
- TRM9 (tRNA (carboxymethyluridine(34)-5-O)-methyltransferase)
- URA2 (bifunctional carbamoylphosphate synthetase/aspartate transcarbamylase)

GO term: transferase activity, transferring one-carbon groups
Catalysis of the transfer of a one-carbon group from one compound (donor) to another (acceptor).
Identifier: GO:0016741
Parent terms: is a transferase activity
Child terms with annotated genes: methyltransferase activity (47); hydroxymethyl-, formyl- and related transferase activity (1); carboxyl- or carbamoyltransferase activity (2)
